Organism: Homo sapiens
Source: DisGeNET, all sources
Class: Neoplastic Process

Score 0.1 to 0.3 (1):
- EGFR (epidermal growth factor receptor)

Score below 0.1, mostly text-mined (50):
- MGMT (O-6-methylguanine-DNA methyltransferase)
- VEGFA (vascular endothelial growth factor A)
- CD274 (CD274 molecule)
- MSH6 (mutS homolog 6)
- PTEN (phosphatase and tensin homolog)
- IDH1 (isocitrate dehydrogenase (NADP(+)) 1)
- IL2 (interleukin 2)
- IL4 (interleukin 4)
- KDR (kinase insert domain receptor)
- MET (MET proto-oncogene, receptor tyrosine kinase)
- MSH2 (mutS homolog 2)
- PIK3CA (phosphatidylinositol-4,5-bisphosphate 3-kinase catalytic subunit alpha)
- PIK3CB (phosphatidylinositol-4,5-bisphosphate 3-kinase catalytic subunit beta)
- PIK3CD (phosphatidylinositol-4,5-bisphosphate 3-kinase catalytic subunit delta)
- PIK3CG (phosphatidylinositol-4,5-bisphosphate 3-kinase catalytic subunit gamma)
- CCNO (cyclin O)
- AKT1 (AKT serine/threonine kinase 1)
- ANGPT2 (angiopoietin 2)
- AXL (AXL receptor tyrosine kinase)
- CDK4 (cyclin dependent kinase 4)
- CEACAM5 (CEA cell adhesion molecule 5)
- DSC3 (desmocollin 3)
- ERBB2 (erb-b2 receptor tyrosine kinase 2)
- FLT3 (fms related receptor tyrosine kinase 3)
- FOLH1 (folate hydrolase 1)
- MTOR (mechanistic target of rapamycin kinase)
- HGF (hepatocyte growth factor)
- HMGA1 (high mobility group AT-hook 1)
- IL6 (interleukin 6)
- IL13 (interleukin 13)
- MDM2 (MDM2 proto-oncogene)
- MKI67 (marker of proliferation Ki-67)
- MLH1 (mutL homolog 1)
- MMP2 (matrix metallopeptidase 2)
- MRC1 (mannose receptor C-type 1)
- PDCD1 (programmed cell death 1)
- SPOCK1 (SPARC (osteonectin), cwcv and kazal like domains proteoglycan 1)
- TNFRSF1A (TNF receptor superfamily member 1A)
- WT1 (WT1 transcription factor)
- TFG (trafficking from ER to golgi regulator)
- MORF4 (mortality factor 4 (pseudogene))
- SCARA3 (scavenger receptor class A member 3)
- NDRG2 (NDRG family member 2)
- MIB1 (MIB E3 ubiquitin protein ligase 1)
- NDRG4 (NDRG family member 4)
- DYNC2H1 (dynein cytoplasmic 2 heavy chain 1)
- TCHP (trichoplein keratin filament binding)
- AZIN2 (antizyme inhibitor 2)
- GADL1 (GAD like acidic amino acid decarboxylase 1)
- MIR222 (microRNA 222)

Disease: Recurrent Glioblastoma
UMLS: C4288305
